Relations of Homo sapiens OR52N5 in curated interaction databases, through Pathway Commons

OR52N5 interacts with ABHD8 (BioGRID) [PMID 33961781]; ART1 (BioGRID) [PMID 33961781]; CD226 (BioGRID) [PMID 33961781]; SHARPIN (BioGRID) [PMID 33961781].